Organism: Sus scrofa
Source: Gene Ontology annotations
Aspect: biological process
Evidence codes: IBA biological aspect of ancestor; IEA electronic annotation; ISS sequence or structural similarity

Genes annotated directly (5):
- CAVIN1 (caveolae associated protein 1): involved in, IBA; IEA
- POLR1E (RNA polymerase I subunit E): involved in, IEA
- RRN3: involved in, IEA; IBA
- LIPE (lipase E, hormone sensitive type): involved in, ISS PMID:9582279
- POLR1G (RNA polymerase I subunit G): involved in, IEA

Further genes annotated to more specific terms (6):
A0A286ZYL9, F1STP6, SMARCA4, SMARCB1, TAF1B, TAF1C

GO term: transcription initiation at RNA polymerase I promoter
A transcription initiation process that takes place at a RNA polymerase I gene promoter. Ribosomal RNAs (rRNA) genes are transcribed by RNA polymerase I.
Identifier: GO:0006361
Synonyms: transcription initiation from Pol I promoter; transcription initiation from RNA polymerase I promoter
Parent terms: is a DNA-templated transcription initiation; part of transcription by RNA polymerase I
Child terms with annotated genes: RNA polymerase I preinitiation complex assembly (8)
